Ribonuclease III complex
Homo sapiens, Enrichr library Jensen COMPARTMENTS

Set type: proteins located in a subcellular compartment
Resource: http://compartments.jensenlab.org/

Genes (62):
- AIRE (autoimmune regulator)
- EWSR1 (EWS RNA binding protein 1)
- HSA-MIR-23B-3P
- GLI3 (GLI family zinc finger 3)
- NEUROG2 (neurogenin 2)
- DDX17 (DEAD-box helicase 17)
- ILF3 (interleukin enhancer binding factor 3)
- CTNND1 (catenin delta 1)
- HSA-MIR-412-3P
- HSA-MIR-146A-5P
- SRA1 (steroid receptor RNA activator 1)
- DICER1 (dicer 1, ribonuclease III)
- PDCD4 (programmed cell death 4)
- VMP1 (vacuole membrane protein 1)
- HSA-MIR-155-5P
- DROSHA (drosha ribonuclease III)
- HSA-LET-7A-5P
- HSA-MIR-19A-3P
- HSA-MIR-34C-5P
- MIR196A1 (microRNA 196a-1)
- HSA-MIR-15A-5P
- HSA-MIR-145-5P
- HSA-MIR-30B-5P
- HNRNPA2B1 (heterogeneous nuclear ribonucleoprotein A2/B1)
- PHAX (phosphorylated adaptor for RNA export)
- DIS3L2 (DIS3 like 3'-5' exoribonuclease 2)
- XPO5 (exportin 5)
- HSA-MIR-29B-3P
- EGR2 (early growth response 2)
- HSA-LET-7G-5P
- HSA-MIR-142-3P
- SIX1 (SIX homeobox 1)
- TERC (telomerase RNA component)
- HSA-MIR-517A-3P
- SMAD3 (SMAD family member 3)
- MIR155HG (MIR155 host gene)
- JUND (JunD proto-oncogene, AP-1 transcription factor subunit)
- TARBP2 (TARBP2 subunit of RISC loading complex)
- PLEKHA7 (pleckstrin homology domain containing A7)
- HSA-MIR-22-3P
- HSA-MIR-185-5P
- HSA-MIR-30A-5P
- TARBP1 (tRNA guanosine 2 -O-methyltransferase TARBP1)
- RPL12 (ribosomal protein L12)
- FOXN1 (forkhead box N1)
- DGCR8 (DGCR8 microprocessor complex subunit)
- HSA-MIR-122-5P
- XRN2 (5'-3' exoribonuclease 2)
- DHX9 (DExH-box helicase 9)
- HSA-MIR-182-5P
- MAGEC2 (MAGE family member C2)
- AGO1 (argonaute RISC component 1)
- LMTK3 (lemur tail kinase 3)
- DDX5 (DEAD-box helicase 5)
- AGO2 (argonaute RISC catalytic component 2)
- ILF2 (interleukin enhancer binding factor 2)
- METTL3 (methyltransferase 3, N6-adenosine-methyltransferase complex catalytic subunit)
- HSA-MIR-125A-5P
- UVRAG (UV radiation resistance associated)
- HSA-MIR-34A-5P
- PARN (poly(A)-specific ribonuclease)
- DCAF12 (DDB1 and CUL4 associated factor 12)
